Gene list: Protein Secretion (GO:0009306)
Species: Homo sapiens
Database: Enrichr library GO Biological Process 2026
Set type: genes annotated to a Gene Ontology biological process
Resource: http://www.geneontology.org/

Genes (65):
ABCA1, ADCYAP1, AP1B1, AP1G1, AP1M2, AP1S1, ARFGAP3, ARL4D, CAMK2G, CANX, CLSTN3, COPG1, COPG2, CRLF1, CTAGE1, CTAGE15, CTAGE4, CTAGE6, CTAGE8, CTAGE9, CYB5R4, FAM3B, FGG, GAL, GNAS,
GOLPH3, GPLD1, GSDMD, HNF1A, LTBP2, MAFA, MIA2, MIA3, MON1A, MTTP, NAGPA, NECAB3, NEGR1, NEUROD1, OLFM2, PARK7, PCSK5, PDIA4, PDX1, PORCN, PPY, PRF1, PTPRN, RCN3, RIMS2,
SCG2, SEL1L, SLC30A8, SNX19, STEAP3, SVBP, TANGO2, TANGO6, TMEM167A, TMEM258, TVP23A, TVP23B, TVP23C, VIP, WLS
